Organism: Mus musculus
Source: Alliance of Genome Resources curated wild-type expression
Aspect: anatomical structure

Genes expressed here (4):
- Tubb3 (tubulin, beta 3 class III): (TS28, immunohistochemistry) PMID:20830809
- Col28a1 (collagen, type XXVIII, alpha 1): (TS28, immunohistochemistry) PMID:20830809; (TS27, immunohistochemistry) PMID:20830809
- Dlx4 (distal-less homeobox 4): (TS28, RT-PCR) PMID:27243442
- S100b (S100 protein, beta polypeptide, neural): (TS28, immunohistochemistry) PMID:20830809

Further genes annotated to more specific terms (13):
- Dmbx1 (diencephalon/mesencephalon homeobox 1)
- Gnrh1 (gonadotropin releasing hormone 1)
- Homer1 (homer scaffolding protein 1)
- Homer2 (homer scaffolding protein 2)
- Homer3 (homer scaffolding protein 3)
- Krt18 (keratin 18)
- Met (met proto-oncogene, receptor tyrosine kinase)
- Msx2 (msh homeobox 2)
- Rgs5 (regulator of G-protein signaling 5)
- Six1 (sine oculis-related homeobox 1)
- Sod1 (superoxide dismutase 1, soluble)
- Sox10 (SRY (sex determining region Y)-box 10)
- Tbx22 (T-box 22)

Structure: olfactory segment of nasal mucosa
Identifier: EMAPA:37918
Parent terms: part of nasal cavity mucosa
Child terms with annotated genes: olfactory gland (13)
